# Gastroesophageal reflux disease

Organism: Homo sapiens
Source: Enrichr library Jensen DISEASES
Set type: genes associated with a disease
Resource: http://diseases.jensenlab.org/

Genes (24):
- HTR4 (5-hydroxytryptamine receptor 4)
- KANTR (KANTR integral membrane protein)
- CCK (cholecystokinin)
- GAST (gastrin)
- MLN (motilin)
- SHPK (sedoheptulokinase)
- ZBED1 (zinc finger BED-type containing 1)
- AGER (advanced glycosylation end-product specific receptor)
- WWOX (WW domain containing oxidoreductase)
- TRPV1 (transient receptor potential cation channel subfamily V member 1)
- TEF (TEF transcription factor, PAR bZIP family member)
- ATP4A (ATPase H+/K+ transporting subunit alpha)
- LARS1 (leucyl-tRNA synthetase 1)
- LAT2 (linker for activation of T cells family member 2)
- ATP12A (ATPase H+/K+ transporting non-gastric alpha2 subunit)
- GRM5 (glutamate metabotropic receptor 5)
- CCL26 (C-C motif chemokine ligand 26)
- ISLR2 (immunoglobulin superfamily containing leucine rich repeat 2)
- S100A8 (S100 calcium binding protein A8)
- CYP2C19 (cytochrome P450 family 2 subfamily C member 19)
- NOX5 (NADPH oxidase 5)
- CDX2 (caudal type homeobox 2)
- LCT (lactase)
- PAM (peptidylglycine alpha-amidating monooxygenase)
